Hepatocarcinogenesis
Homo sapiens, Harmonizome dataset DisGeNET Gene-Disease Associations

Link: https://www.disgenet.org/browser/0/1/0/C1512409
Set type: disease
Association: gene-disease associations curated from genetic association studies
Measurement: genetic association by data aggregation from genome-wide association and other genetic association studies

Genes (772):
GFER TGM2 PEDS1 EIF1 TGFBI FOSB SETD1A ZNF253 AHSA1 NDRG1 ARMC10 MVP WNT3A AGER BCAR1 H4C2 TERF2 RNASE3 PKM RPS27 TPM3 ZGPAT NUPR1 CTNNB1 TRIM13
H4C3 CTCF HSP90AA1 ABCB4 LHX6 PIWIL1 APOBEC2 CCR10 TKT NFKBIA CASP8 SPG7 TERT MSL2 RASA1 SFRP1 NLN CDKL2 SPEN H4C14 LGMN KDR HSPA5 SULF1 ABCC3
EPHB2 RNF19A GTF2H3 EDN1 PRP4K RREB1 CCND1 S100A1 CX3CR1 SREBF2 SLC10A1 FGF2 PRKDC TFF1 AFP YAP1 TRPV1 EGF PRDX1 BLCAP TNFRSF12A JUND DUSP1 CDK2 HES5
PRMT6 OPRM1 AHCY PIK3CD EEF1A2 MPG IFNA1 MAN2A1 PSME3 CTHRC1 IGF2BP2 ANXA6 H4C5 CDH13 XPR1 MFAP1 PAK4 RPL29 NOX4 PLK3 KRT19 CUL4A DCN SIRT5 JUN
KLB SLCO6A1 YY1 IPO8 HINT1 ADRM1 CEBPA CDKN2A TTPA EIF4E ERCC2 ATG7 PTPRO NRDC FSD1L ROS1 H4C13 COX8A PGRMC1 LASP1 KRAS NDRG3 RPS3 ING2 GSTZ1
DNMT3B NR3C2 SPHK1 DAPK1 SEC63 G6PD PEX11A MOK SMAD3 SF3B6 MAP3K7 RPIA TMED7 CDKN2B GJA1 NR1I2 DICER1 VEGFA CPA4 PRDM1 LIG4 NUP62 FABP4 CCNE2 RTL1
RBM39 IGF2 DECR1 ENO1 H4C16 MRC1 CDKN1A MRPL28 COPS5 GAB2 UBE2V1 PGAM1 ACP5 LECT2 CDKN1B RP9 HIF1A USP5 SOCS3 BHLHE40 MASTL LIN9 MEN1 UTRN MAP3K5
SMAD2 MBD2 STARD13 MAZ PRKAA2 CKS1B RASSF10 MLH1 MTOR SEPTIN9 LPAR1 ATG5 RIPK3 GPR137 STK11 H4C6 HSF1 SRC SNCG HCFC2 FHL2 TRPV2 TMEM132A RAB18 VPS33B
AOC1 NXT1 RAF1 KHDRBS1 PDPN ACOT1 UBE2N UCP1 CDK2AP2 HOXB7 MDM2 NUP98 SLC5A2 DACT1 HPGDS WNT1 CUL7 PIM1 ESR1 GPT DYNLL2 SHBG KDM4B TFRC HSPH1
IGF2BP1 SOX4 IGF2R WNT3 AIMP2 WNT11 NHERF2 PCK1 CDKN3 IMMP2L HMGA1 ADH5 SOCS1 DKK4 SCAF11 NFATC1 AKR1B1 FASN HPN RAP1A STAM EXO1 PGPEP1 RUVBL2 TGFB2
MAT1A GPX2 PNPLA3 ROR1 CRK CAD IFNB1 HMGB1 CD274 PRDM8 PIK3CA SND1 TLR4 MTDH BTG2 NOLC1 OGG1 CAND1 LRP6 IGFBP7 TCL1B CDKN2C MCL1 DDX3X TNFRSF6B
GTF2H4 SMAD7 SRF PRKAR1A HIC1 SOD1 SLC22A3 DAPK2 FOXM1 EGR1 RABGEF1 H4C12 PTEN TP73 BUD31 ZEB2 SFRP2 ZNF774 NME2 AKAP12 TRIM35 XBP1 FGF19 SNAI1 RSF1
DLC1 TSPYL2 AKR7A3 COL18A1 MECOM PARP1 GABPA DIO3 ADARB1 GRAP2 GTF2H1 UBE2E2 ZBTB20 CSE1L PAEP STMN1 TSG101 ANXA5 IGDCC4 DNM1L USP30 ERBB2 PCNA MYD88 SERPIND1
SPTBN1 ZNRD2 OPN4 CASP3 DUOX1 USP7 SPRY2 FRMD5 SOX7 MED23 ST13 ENTREP3 PRKCA PLAAT4 CENPK PTGR1 NUMB TNF NME1-NME2 PSMD9 ETS2 IL1A ATAD5 PRL KLF2
PSMD10 TERF1 GAS2 ARR3 CENPM EIF4EBP1 AR HDGF TBPL1 CBX5 FLT4 NCOA1 EGFR PPP2R1A RTL10 PIN1 TH PIWIL4 TGFA AXIN1 MUTYH FGF21 NCOA3 RARRES2 DLEC1
SMARCA1 CCND2 GPC3 PPP2CA DAPK3 GGT1 GSTM1 CEACAM1 DRC4 IGF1R CDH1 CYP1A1 RBP1 URGCP DNMT1 CYP1A2 IGFBP1 TRAF2 PADI4 SUV39H1 SET NR0B2 S100A8 PROM1 ARHGAP1
PPARA HMGB3 SERPINE1 CADM1 HAVCR2 FER NTRK1 PRKAB1 STAT3 PRC1 TRIM24 PYROXD2 NIN PIM3 PLAU RPL36 PEDS1-UBE2V1 IL1RN BCAT1 PLK1 NFE2L2 SPP1 SIRT6 S100B MTA1
TMEM70 RARA TNFSF10 REG3A MAPK14 SULF2 CHD1L IGFBP3 ZMYM2 CYP3A4 RTP3 SFRP5 S100A9 PRDX5 TMED7-TICAM2 SERPINB3 HMGA2 THY1 HES1 RABL3 RING1 APRT FOS FGFR4 MAP1S
METTL13 SAT2 FGFR1 HDAC4 PTK2B GSTK1 CITED2 MAPK8 HHIP CIRBP POLR1H GTF2H2 CAV1 TSC2 LCN2 P2RY2 EPCAM IL6 DOK1 BANF1 AICDA ZKSCAN4 TCL1A PLA2G6 HCFC1
RUNX2 CRMP1 APBA1 BCL2 GRN KIF14 HPGD TRAF6 NFKB1 TINF2 LIN28B PIK3CB MAP2K6 IFI27 CHCHD2 LILRB1 GSTP1 JAK2 HAO2 SARNP LPIN1 GC GGTLC3 RASSF5 ZNF629
CPS1 DCTN4 EIF2AK2 SPINK1 NAT2 CRY1 LTBR PPARG AKT1 HSPA4 RICTOR CCNDBP1 SIRT1 PRDX4 DNMT3A TP63 AGT CD24 LIN28A RPP14 PTPRD NDUFA13 NAP1L5 KRT7 TGFBR2
CCL4 SLC25A13 HNF1A ZHX2 ZFP36 TIMP1 BIN1 H4C11 DKK2 HP MAPK1 PDGFRA TERF2IP CXADR ACAT1 EPHX1 SKP2 UBE2Q1 FZD7 TIMP3 MUC1 RIPK4 CLEC7A MAP2K1 ZNF763
SOAT1 ELANE ZNF398 DKK1 MYBL2 FOXO3 PROX1 CIB1 ENG CTNND1 H4C9 DARS2 SF3B4 SIK1 G6PC1 METTL9 GEMIN2 HNF4A E2F2 MAPK3 DUOX2 PIK3CG KL SGSM3 RB1
RNF2 H4C8 AK6 NOTCH1 TFCP2 APOBEC3B SQSTM1 CCN1 MYC SLU7 MET AREG TP53 AURKA SOS1 MBD4 AXIN2 CCNG1 HBEGF CRY2 RUNX3 RELB SLC5A5 DENR TNFRSF10B
SOX9 CLOCK ZMYND10 SLC12A9 HRAS CYP2E1 PTPN13 PML SIRT7 OPN1SW OIT3 DLL3 GGTLC1 ADGRF1 RASGRP3 E2F1 RPS6KA3 FBXL5 SIRT2 XPO1 MIB1 CASR AKR1B10 FN1 CD44
TGFB1 CREBBP IFNA13 SPPL3 CTSE CDK5RAP3 RGN GTF2H5 NUCLEOLIN GNPAT SENP1 LAMA4 MAT2A BOK DLK1 LAMTOR2 AKT2 TAFAZZIN TP53I11 IGF1 HDAC1 LAPTM4B PTGES SH3BP4 ARID2
PLOD3 ARHGAP24 THPO UNC5A BCL3 EED RITA1 PAX5 RIPK1 TXNIP SUB1 MLXIPL MOB1A PLAGL1 DCTN6 TIPRL RASSF1 ALB TICAM2 ARG1 FGFR3 KLF6 GNMT APC TLE1
TPD52 PTTG1 FHIT MT-CO2 PTGS2 PEBP1 SPARC ATF6 PTPN11 ZNF436 SMARCA4 E2F5 DYNLL1 CCNE1 H4C4 IPO7 CAT RPS6KA1 WFDC1 NUDT1 CLU BMI1 LOC102724428 ZNF689 DLAT
MSH2 EZH2 PLK4 MMP7 CCR7 PRKAA1 MACROH2A1 TLR3 IL1B POU5F1 GJB1 FST PTPA LOC102724197 TNFRSF1A ATG9B TJP1 HTATIP2 CISD3 SIAH1 NUSAP1 DLGAP5 ACOX1 FSD1 IER3
GOLM1 ETS1 JUNB ALDH2 MGMT H4C15 ZNF569 NOTCH2 IFNL3 NR4A1 BSG PDAP1 POLDIP2 PITX1 AHR NR1I3 PPIG E2F8 DCLK1 PINX1 SALL4 MLIP UGT1A7 ILK FBXW10
APEX1 WIF1 PEG10 SOD3 H4C1 WDR5 SETD2 USP28 NRAS CXCR6 BHMT LGALS3BP BTG1 ACSL4 CD81 IKBKG PPOX ERCC3 HGF NLRP3 FUNDC1 DUSP9
